# NONHSAG043283

Organism: Homo sapiens
Source: miEAA, NPInter precursor

microRNAs (2):
- hsa-mir-107
- hsa-mir-6838
